# pyruvate dehydrogenase complex

Organism: Rattus norvegicus
Source: Gene Ontology annotations
Aspect: cellular component
Evidence codes: IBA biological aspect of ancestor; IDA direct assay; IEA electronic annotation; ISO sequence orthology; ISS sequence or structural similarity; TAS traceable author statement

A multi-enzyme complex that catalyzes the oxidative decarboxylation of pyruvate to form acetyl-CoA. The complex comprises multiple copies of three enzymes referred to as E1, E2 and E3: pyruvate dehydrogenase (E1, which may be a homodimer or a heterotetramer of two alpha and two beta subunits, depending on species), dihydrolipoamide S-acetyltransferase (E2), and dihydrolipoamide dehydrogenase (E3). Additional proteins may also be present.

Genes annotated directly (8):
- Pdhb (pyruvate dehydrogenase E1 subunit beta): part of, IDA PMID:7487891; IBA; ISO
- Pdha2 (pyruvate dehydrogenase E1 subunit alpha 2): part of, IDA PMID:7487891; IBA; IEA; ISO
- Pdk1 (pyruvate dehydrogenase kinase 1): part of, IDA PMID:12573248; ISO
- Dlat (dihydrolipoamide S-acetyltransferase): part of, TAS PMID:1581353; IDA PMID:7487891; IEA; IBA; 1 more
- Pdha1 (pyruvate dehydrogenase E1 subunit alpha 1): part of, IDA PMID:7487891; IBA; ISO
- Pdk2 (pyruvate dehydrogenase kinase 2): part of, IDA PMID:12573248; ISS; ISO
- Pdhx (pyruvate dehydrogenase complex, component X): part of, IEA; ISO
- Dld (dihydrolipoamide dehydrogenase): part of, IDA PMID:7487891; IEA; ISO

Identifier: GO:0045254
Synonyms: pyruvate dehydrogenase complex (lipoamide)
Parent terms: is a alpha-ketoacid dehydrogenase complex; is a acetyltransferase complex
